# color blindness

Organism: Drosophila melanogaster
Source: Alliance of Genome Resources disease annotations
Evidence codes: IEA electronic annotation

A blindness that is characterized by the inability or decreased ability to see color, or perceive color differences, under normal lighting conditions.

Associated genes (3):
- CngA (Cyclic nucleotide-gated ion channel subunit A): implicated via orthology, IEA based on CNGA3 (Hsa)
- CngB (Cyclic nucleotide-gated ion channel subunit B): implicated via orthology, IEA based on CNGB3 (Hsa)
- Galphai (G protein alpha subunit i): implicated via orthology, IEA based on GNAT2 (Hsa)

Further genes annotated to more specific terms (2):
Atf6, Pde6

Identifier: DOID:13399
Synonyms: color vision defect; color vision defects; color vision deficiency; colour blindnes; colour blindness; colour vision deficiency
Parent terms: is a blindness
Child terms with annotated genes: achromatopsia (5)
